Bafetinib Inhibition of BCR-ABL
Rattus norvegicus, PathWhiz, Enrichment Map gene sets

Identifier: PW032597
Note: members projected from human orthologs

Genes (17):
- Bad (BCL2-associated agonist of cell death)
- Bcl2l1 (Bcl2-like 1)
- Cbl (Cbl proto-oncogene)
- Cdkn1b (cyclin-dependent kinase inhibitor 1B)
- Crk (CRK proto-oncogene, adaptor protein)
- Crkl (CRK like proto-oncogene, adaptor protein)
- Gab2 (GRB2-associated binding protein 2)
- Grb2 (growth factor receptor bound protein 2)
- Jak2 (Janus kinase 2)
- Mdm2 (MDM2 proto-oncogene)
- Mtor (mechanistic target of rapamycin kinase)
- Myc (MYC proto-oncogene, bHLH transcription factor)
- Pik3r1 (phosphoinositide-3-kinase regulatory subunit 1)
- Skp2 (S-phase kinase associated protein 2)
- Sos1 (SOS Ras/Rac guanine nucleotide exchange factor 1)
- Stat5a (signal transducer and activator of transcription 5A)
- Tp53 (tumor protein p53)
